Organism: Canis lupus familiaris
Source: Gene Ontology annotations
Aspect: biological process
Evidence codes: IEA electronic annotation

Genes annotated directly (2):
- SUPV3L1 (Suv3 like RNA helicase): involved in, IEA
- REXO2 (RNA exonuclease 2): involved in, IEA

GO term: mitochondrial RNA surveillance
The set of processes involved in identifying and degrading defective or aberrant RNAs that takes place in the mitochondrion.
Identifier: GO:2000827
Synonyms: aberrant RNA catabolic process in mitochondria; aberrant RNA catabolic process in mitochondrion; RNA quality control in mitochondria; RNA quality control in mitochondrion; RNA surveillance in mitochondria
Parent terms: is a mitochondrial RNA catabolic process; is a cytoplasmic RNA surveillance
Child terms with annotated genes: mitochondrial ncRNA surveillance (1); mitochondrial mRNA surveillance (1)
